# xla-miR-427

Organism: Xenopus laevis
Source: miRecords validated targets

Validated targets (4):
- Xnr6b: PMID 19386261
- leftyA: PMID 19386261
- leftyB: PMID 19386261
- nodal5.2.L (nodal homolog 5, gene 2 L homeolog): PMID 19386261
